Organism: Homo sapiens
Source: Gene Ontology annotations
Aspect: biological process
Evidence codes: IBA biological aspect of ancestor; IDA direct assay; IEA electronic annotation

Genes annotated directly (2):
- IARS1: acts upstream of or within, IDA PMID:8052601 | involved in, IDA PMID:8052601; IEA; IBA
- IARS2: involved in, IEA; IBA

GO term: isoleucyl-tRNA aminoacylation
The process of coupling isoleucine to isoleucyl-tRNA, catalyzed by isoleucyl-tRNA synthetase. The isoleucyl-tRNA synthetase is a class-I synthetase. The activated amino acid is transferred to the 2'-OH group of a isoleucine-accetping tRNA. The 2'-O-aminoacyl-tRNA will ultimately migrate to the 3' position via transesterification.
Identifier: GO:0006428
Parent terms: is a tRNA aminoacylation for protein translation
